Protein kinase C delta (PRKCD)
Therapeutic Target Database, clinical trial target

Gene: PRKCD
Synonyms: nPKC-delta; Tyrosine-protein kinase PRKCD; SDK1; Protein kinase C delta type catalytic subunit; Protein kinase C delta type; PKC-delta
Class: Kinase
EC number: EC 2.7.11.13
Function: Negatively regulates B cell proliferation and also has an important function in self-antigen induced B cell tolerance induction. Upon DNA damage, activates the promoter of the death-promoting transcription factor BCLAF1/Btf to trigger BCLAF1-mediated p53/TP53 gene transcription and apoptosis. In response to oxidative stress, interact with and activate CHUK/IKKA in the nucleus, causing the phosphorylation of p53/TP53. In the case of ER stress or DNA damage-induced apoptosis, can form a complex with the tyrosine-protein kinase ABL1 which trigger apoptosis independently of p53/TP53. In cytosol can trigger apoptosis by activating MAPK11 or MAPK14, inhibiting AKT1 and decreasing the level of X-linked inhibitor of apoptosis protein (XIAP), whereas in nucleus induces apoptosis via the activation of MAPK8 or MAPK9. Upon ionizing radiation treatment, is required for the activation of the apoptosis regulators BAX and BAK, which trigger the mitochondrial cell death pathway. Can phosphorylate MCL1 and target it for degradation which is sufficient to trigger for BAX activation and apoptosis. Is required for the control of cell cycle progression both at G1/S and G2/M phases. Mediates phorbol 12-myristate 13-acetate (PMA)-induced inhibition of cell cycle progression at G1/S phase by up-regulating the CDK inhibitor CDKN1A/p21 and inhibiting the cyclin CCNA2 promoter activity. In response to UV irradiation can phosphorylate CDK1, which is important for the G2/M DNA damage checkpoint activation. Can protect glioma cells from the apoptosis induced by TNFSF10/TRAIL, probably by inducing increased phosphorylation and subsequent activation of AKT1. Is highly expressed in a number of cancer cells and promotes cell survival and resistance against chemotherapeutic drugs by inducing cyclin D1 (CCND1) and hyperphosphorylation of RB1, and via several pro-survival pathways, including NF-kappa-B, AKT1 and MAPK1/3 (ERK1/2). Can also act as tumor suppressor upon mitogenic stimulation with PMA or TPA. In N-formyl-methionyl-leucyl-phenylalanine (fMLP)-treated cells, is required for NCF1 (p47-phox) phosphorylation and activation of NADPH oxidase activity, and regulates TNF-elicited superoxide anion production in neutrophils, by direct phosphorylation and activation of NCF1 or indirectly through MAPK1/3 (ERK1/2) signaling pathways. May also play a role in the regulation of NADPH oxidase activity in eosinophil after stimulation with IL5, leukotriene B4 or PMA. In collagen-induced platelet aggregation, acts a negative regulator of filopodia formation and actin polymerization by interacting with and negatively regulating VASP phosphorylation. Downstream of PAR1, PAR4 and CD36/GP4 receptors, regulates differentially platelet dense granule secretion; acts as a positive regulator in PAR-mediated granule secretion, whereas it negatively regulates CD36/GP4-mediated granule release. Phosphorylates MUC1 in the C-terminal and regulates the interaction between MUC1 and beta-catenin. The catalytic subunit phosphorylates 14-3-3 proteins (YWHAB, YWHAZ and YWHAH) in a sphingosine-dependent fashion. Phosphorylates ELAVL1 in response to angiotensin-2 treatment. Calcium-independent, phospholipid- and diacylglycerol (DAG)-dependent serine/threonine-protein kinase that plays contrasting roles in cell death and cell survival by functioning as a pro-apoptotic protein during DNA damage-induced apoptosis, but acting as an anti-apoptotic protein during cytokine receptor-initiated cell death, is involved in tumor suppression as well as survival of several cancers, is required for oxygen radical production by NADPH oxidase and acts as positive or negative regulator in platelet functional responses.

Drugs by highest clinical status
Phase 1/2: KAI-9803 (inhibitor)
Terminated: AD 198 (activator); LY-317644 (inhibitor); RO-320432 (inhibitor)
Investigative: Phorbol 12,13-butyrate (inhibitor); Ingenol-3-bezoate (inhibitor); 13-Acetylphorbol (inhibitor); INDOLACTUM (inhibitor); THYMELEATOXIN (inhibitor); [2,2':5',2'']Terthiophen-4-yl-methanol (inhibitor); 4-[1-(4-hydroxyphenyl)-3-methyl-1-butenyl]phenol (inhibitor); 2-(4-Hydroxy-phenyl)-3,3-diphenyl-acrylonitrile (inhibitor); [2,2':5',2'']Terthiophene-4,5''-dicarbaldehyde (inhibitor); Ro-32-0557 (inhibitor); 3-(4-Hydroxy-phenyl)-2,3-diphenyl-acrylonitrile (inhibitor); 3,3-Bis-(4-methoxy-phenyl)-2-phenyl-acrylonitrile (inhibitor); [2,2':5',2'']Terthiophene-4-carbaldehyde (inhibitor); 4-cycloheptyliden(4-hydroxyphenyl)methylphenol (inhibitor); 2,3,3-Triphenyl-acrylonitrile (inhibitor); 3,3-Bis-(4-hydroxy-phenyl)-2-phenyl-acrylonitrile (inhibitor); 4-cyclohexyliden(4-hydroxyphenyl)methylphenol (inhibitor); PROSTRATIN (inhibitor); LY-326449 (inhibitor); RO-316233 (inhibitor)
